Organism: Homo sapiens
Source: miEAA, miRPathDB GO Molecular function mature

microRNAs (2):
hsa-miR-4767, hsa-miR-663a

microRNA set: SUMO ligase activity
